Organism: Mus musculus
Source: Enrichr library MGI Mammalian Phenotype Level 4 2024
Set type: genes associated with a phenotype
Resource: http://www.informatics.jax.org/

Genes (20):
Arsa, Arx, Canx, Cav1, Clcn2, Dbn1, Dscam, Ebf1, Eif2b5, Elp2, Ephb1, H13, Hspa5, Map3k12, MORC2, Mycbp2, Polb, Psph, Shank3, Tubb2b

Gene set: Abnormal Brain Internal Capsule Morphology MP:0008128
